PMC3724450-NIHMS484220-supplement-2.xls-4h 2Fold Up Genes Matched pair-Symbol
Homo sapiens, Enrichr library Rummagene signatures

Study: PMC3724450
Set type: gene sets mined from supplementary tables of open-access papers
Resource: https://rummagene.com/

Labelled up (153):
ABCC6, ADAM19, ADM, ALOX15, ANG, ANGPTL4, ANKRD37, ANKZF1, ARL10, ARRDC2, ASB17, B3GNT4, BHLHE41, BNIP3, BNIP3L, C1QTNF4, CACNA1I, CCL28, CDH8, CELSR3, CIART, CILK1, CMTM5, CNGA1, CNOT8,
CXCR4, DDIT4, DEPP1, DIPK2A, DMRTC2, DPYSL4, DYNC1I1, EGLN1, EGR2, ENPP5, ENTREP1, ERRFI1, FAM117B, FAM13A, FAM162A, FBXO17, FGF11, FOXE3, FZD9, GAD1, GALNT18, GBE1, GIMAP5, GPR146, GPR152,
GPRIN3, GPT2, GRIN2A, GYS1, HDGFL1, HILPDA, HK2, IGFBP3, IQSEC3, IRS2, ITIH5, JUN, KCTD11, KDM2B, KDM3A, KISS1R, LGI1, LOX, LRRC8C, MAFF, MAP6D1, MASP2, MIDEAS, MME, MMP21,
MOB3A, MOS, MPI, MRPL44, MXI1, MYCN, MYH13, NAV1, NDNF, NDRG1, NFATC4, NPY5R, NXNL1, P4HA1, PAG1, PFKFB3, PIWIL2, PKNOX2, PLIN2, PLOD2, PNMA2, PPFIA4, PPP1R3C, PTPRB, RASD2,
RCOR2, RHOB, SAP30, SCN1B, SEMA4B, SERPINE1, SLC25A36, SLC25A53, SLC2A1, SLC2A14, SLC2A3, SLC6A17, SLC6A8, SLC9A3, SNAPC1, SNRPN, SNURF, SNX33, SPAG4, STBD1, STC2, SUMO1, TAF1C, TLCD3A, TMEM132B,
TMEM45A, TNFRSF10A, TNFRSF10B, TNFRSF10C, TNFRSF10D, TNFSF10, TNFSF11, TPPP3, TRAF5, TRPV6, TSC22D1, UPRT, USF2, VEGFA, VEGFB, VLDLR, YEATS2, ZNF117, ZNF219, ZNF490, ZNF595, ZNF708, ZNF716, ZNF718, ZNF726,
ZNF728, ZNF732, ZNF90
